ige levels
Homo sapiens, Harmonizome dataset GAD Gene-Disease Associations

A serum immunoglobulin E measurement is the measurement of the IgE antibody isotype produced by plasma cells in response to an immunogen and which function as antibodies, measured in serum. IgE's main function is immunity to parasites such as parasitic worms and it plays an essential role in the allergy disorder, and is especially associated with type I hypersensitivity. (Experimental Factor Ontology, EFO_0004579)

Set type: disease
Association: gene-disease associations curated from genetic association studies
Measurement: genetic association by data aggregation from genome-wide association and other genetic association studies

Genes (2):
- CD14 (CD14 molecule)
- CTLA4 (cytotoxic T-lymphocyte associated protein 4)
